microRNA set: BEX3
Species: Homo sapiens
Database: miEAA, miRTarBase mature

microRNAs (11):
hsa-miR-128-3p, hsa-miR-144-3p, hsa-miR-16-1-3p, hsa-miR-16-5p, hsa-miR-216a-3p, hsa-miR-216a-5p, hsa-miR-216b-5p, hsa-miR-27a-3p, hsa-miR-27b-3p, hsa-miR-3681-3p, hsa-miR-877-3p
